microRNA set: negative regulation of DNA replication (GO:0008156)
Species: Homo sapiens
Database: miEAA, GO Annotations indirect mature

microRNAs (223):
hsa-miR-876-3p, hsa-miR-1306-5p, hsa-miR-6792-5p, hsa-miR-6499-3p, hsa-miR-6128, hsa-miR-5003-3p, hsa-miR-6895-3p, hsa-miR-548az-5p, hsa-miR-335-3p, hsa-miR-6134, hsa-miR-3150a-3p, hsa-miR-3612, hsa-miR-635, hsa-miR-6079, hsa-miR-4487, hsa-let-7e-5p, hsa-miR-449a, hsa-miR-6506-3p, hsa-miR-4307, hsa-miR-6516-5p, hsa-miR-125b-5p, hsa-miR-6774-5p, hsa-miR-577, hsa-miR-1343-5p, hsa-miR-548as-3p,
hsa-miR-4693-3p, hsa-miR-6851-5p, hsa-miR-513b-3p, hsa-miR-3689c, hsa-miR-3124-3p, hsa-miR-766-3p, hsa-miR-4528, hsa-miR-4728-5p, hsa-miR-3675-3p, hsa-miR-3611, hsa-miR-570-3p, hsa-miR-1207-5p, hsa-miR-362-3p, hsa-miR-222-3p, hsa-miR-6797-3p, hsa-miR-548t-3p, hsa-miR-10b-5p, hsa-miR-3665, hsa-miR-4503, hsa-miR-548ah-5p, hsa-miR-548aa, hsa-miR-4421, hsa-miR-490-3p, hsa-miR-6512-3p, hsa-miR-4683,
hsa-miR-3120-5p, hsa-miR-218-5p, hsa-miR-2467-3p, hsa-miR-193b-3p, hsa-miR-4282, hsa-miR-1285-3p, hsa-miR-548ap-3p, hsa-miR-939-5p, hsa-miR-26a-5p, hsa-miR-612, hsa-miR-6516-3p, hsa-miR-6799-5p, hsa-miR-548t-5p, hsa-miR-7150, hsa-miR-1-3p, hsa-miR-3160-3p, hsa-miR-3646, hsa-miR-329-3p, hsa-miR-320a-3p, hsa-miR-346, hsa-miR-548c-3p, hsa-miR-1260b, hsa-miR-8063, hsa-miR-499b-3p, hsa-miR-545-3p,
hsa-miR-593-3p, hsa-miR-506-5p, hsa-miR-4763-3p, hsa-miR-122b-5p, hsa-miR-3679-3p, hsa-miR-4753-5p, hsa-miR-548ay-3p, hsa-miR-944, hsa-miR-449b-5p, hsa-miR-4453, hsa-miR-3934-3p, hsa-miR-4261, hsa-miR-508-5p, hsa-miR-3187-5p, hsa-miR-4736, hsa-miR-6780a-5p, hsa-miR-5009-3p, hsa-miR-3941, hsa-miR-558, hsa-miR-501-5p, hsa-miR-3689a-3p, hsa-miR-6763-5p, hsa-miR-196a-3p, hsa-miR-375-3p, hsa-miR-6077,
hsa-miR-3689b-3p, hsa-miR-1264, hsa-miR-6732-3p, hsa-miR-5571-5p, hsa-miR-4257, hsa-miR-339-5p, hsa-miR-7106-5p, hsa-miR-142-3p, hsa-miR-4717-5p, hsa-miR-3192-5p, hsa-miR-5011-5p, hsa-miR-125a-5p, hsa-miR-32-5p, hsa-miR-4720-3p, hsa-miR-939-3p, hsa-miR-190a-3p, hsa-miR-545-5p, hsa-miR-1224-3p, hsa-miR-92b-3p, hsa-miR-6817-5p, hsa-miR-148a-3p, hsa-miR-648, hsa-miR-6860, hsa-miR-6511a-5p, hsa-miR-302f,
hsa-miR-1910-3p, hsa-miR-6825-5p, hsa-miR-93-3p, hsa-miR-6768-3p, hsa-miR-16-5p, hsa-miR-6785-5p, hsa-miR-3133, hsa-miR-376a-3p, hsa-miR-6849-3p, hsa-miR-8485, hsa-miR-140-3p, hsa-miR-650, hsa-miR-128-3p, hsa-miR-3609, hsa-miR-4715-3p, hsa-let-7b-5p, hsa-miR-6076, hsa-miR-5189-5p, hsa-miR-6779-5p, hsa-miR-6870-3p, hsa-miR-30b-3p, hsa-miR-3689d, hsa-miR-92a-1-5p, hsa-miR-6883-5p, hsa-miR-6818-3p,
hsa-miR-4538, hsa-let-7f-5p, hsa-miR-182-5p, hsa-miR-324-5p, hsa-miR-2110, hsa-miR-92a-3p, hsa-miR-526b-5p, hsa-miR-4709-5p, hsa-miR-383-5p, hsa-miR-548at-3p, hsa-miR-661, hsa-miR-7849-3p, hsa-miR-6729-3p, hsa-miR-335-5p, hsa-miR-20a-3p, hsa-miR-361-3p, hsa-miR-185-5p, hsa-miR-3120-3p, hsa-miR-450a-2-3p, hsa-miR-7847-3p, hsa-miR-155-5p, hsa-miR-873-5p, hsa-miR-2115-3p, hsa-miR-6810-5p, hsa-miR-1827,
hsa-miR-4727-5p, hsa-miR-4684-5p, hsa-miR-377-5p, hsa-miR-6086, hsa-miR-4446-5p, hsa-miR-421, hsa-miR-603, hsa-miR-3674, hsa-miR-499a-3p, hsa-miR-455-3p, hsa-miR-15a-5p, hsa-miR-4769-3p, hsa-miR-7-5p, hsa-miR-26b-5p, hsa-miR-6849-5p, hsa-miR-514b-5p, hsa-miR-675-5p, hsa-miR-4496, hsa-miR-3175, hsa-miR-6885-3p, hsa-miR-7854-3p, hsa-miR-376b-3p, hsa-miR-212-3p, hsa-miR-149-3p, hsa-miR-1252-3p,
hsa-miR-1260a, hsa-miR-3664-5p, hsa-miR-10a-5p, hsa-miR-4511, hsa-miR-7851-3p, hsa-miR-340-5p, hsa-miR-5699-3p, hsa-miR-556-3p, hsa-miR-130b-5p, hsa-miR-4804-3p, hsa-miR-6888-3p, hsa-miR-3681-5p, hsa-miR-1273h-5p, hsa-miR-615-3p, hsa-miR-6720-5p, hsa-miR-7161-3p, hsa-miR-132-3p, hsa-miR-6857-5p, hsa-miR-513c-5p, hsa-miR-323b-3p, hsa-miR-5089-3p, hsa-miR-2355-5p, hsa-miR-6793-3p
